# cell body fiber

Organism: Homo sapiens
Source: Harmonizome dataset COMPARTMENTS Text-mining Protein Localization Evidence Scores
Set type: cellular component
Association: protein-cellular component associations from automated text-mining of biomedical literature
Measurement: association by text-mining

A neuron projection that is found in unipolar neurons and corresponds to the region between the cell body and the point at which the single projection branches. (Gene Ontology, GO_0070852)

Genes (50):
TAF4, BDNF, NGF, CYSLTR1, PSPN, SLC67A1, KATNA1, ARHGEF25, EMG1, PSIP1, SYBU, NTF4, MAP2, GALR2, ARTN, GDNF, NRG1, ERBB4, NRTN, PPY, TH, SNAP25, CAMKK2, CALB2, GCGR,
GAP43, CALB1, SOCS2, C1S, SPAST, LGALS4, NGFR, CIB1, LIMK1, IGF1, FGF2, STXBP1, SGK1, CAMK2B, RTN4, JAG1, PARD6A, TAC1, GAD1, DYNLL1, RELN, RBPJ, SLC18A3, PSMC6, CNTF
